Organism: Homo sapiens
Source: ChEA3 tissue library, all tissues
Content: genes co-expressed with the factor in samples of this tissue

Co-expressed genes (300):
ATXN2L, PPRC1, POM121, BRD2, HCFC1, ASXL1, TET3, PBX2, FBRS, NUP153, FUS, SF1, SRCAP, PTBP1, CNOT1, CNOT3, BAZ2A, CHERP, PRMT2IP, TACC3, HUWE1, KHSRP, PROSER1, SF3A1, PRRC2A,
HNRNPUL1, DOT1L, ACIN1, CMTR1, SETD1A, NFKB2, ATXN1L, CARM1, TCF20, TENT4A, EP300, PPP6R1, LMNB1, TRAPPC10, NOP9, TICRR, NUP210, BAG6, POM121C, SRRM2, ELF4, DNMT1, CPSF7, POLR2A, REXO1,
EPOP, ILF3, RAVER1, ASTL, DIDO1, SMG7, UPF1, MAML1, PCBP1, PRPF8, N4BP1, HNRNPA3, GATAD2A, KHNYN, KMT2B, TM9SF4, LARP1, PPTC7, PATL1, KDM6B, TAF15, CDK12, ZAR1L, TUBB8B, HIRA,
DCAF15, SMPD4, RAB35, PRPF19, U2AF2, ZNF592, USP7, PADI6, B4GALT5, STK24, INCENP, SSRP1, SZRD1, TRRAP, TRAF1, NUP98, ISY1-RAB43, SNRNP200, ADAR, DIAPH1, CAD, MDC1, SUPT6H, STK40, ESPL1,
CSK, NOP14, BMP15, MAPKAPK2, CHMP4B, HNRNPL, ZDHHC5, CCAR2, TUBB8, ZNF646, USP36, KDM1B, TNIP1, SP1, GCN1, TRIM25, NLRP5, SEPTIN9, EIF4G1, SMARCD1, RCC2, PHRF1, ABTB2, SETD1B, ZP4,
ZBED2, DHX37, ZP2, PABPC4, UBP1, NFKB1, KDM2A, EIF4EBP2, TTLL4, MAFG, GGA3, CSNK1G2, SRRT, SH3BP1, EHD1, SCAF4, SMCR8, MKI67, STK35, PIM3, ERF, SPINDOC, TATDN2, SIN3A, SRC,
NLRP4, DHX38, ZCCHC3, TRIM28, NLRP11, ZP3, KDM5C, MOGS, ARID1A, ZNFX1, KIFC1, NUP188, TRIP12, PCNA, FAM120A, TAF5L, NLRP13, HTT, E2F1, GEMIN5, ZC3H12A, CNOT11, HNRNPD, FOXP4, NUP62,
PPFIA1, PABPN1L, PRKCD, TCF3, TUBB8P7, PPIF, MYBL2, PHF8, ABCC1, BRPF3, LMNB2, HDGF, RNF44, UBAP2L, CRTC2, NCAPD2, BCOR, BMF, STAU1, SLC7A1, RAPGEF1, CLASRP, TRAF3, DNM2, C11orf40,
SRF, ANKRD52, ATXN7L3, AHCY, ZNF746, NLRP9, GDF9, NSD2, SEC16A, HASPIN, MEPCE, NACC1, PABPC1, VPS37C, SBNO2, OSBP, RELB, MTMR3, ZNF710, HNRNPUL2, UBR4, ZNF384, DDX39B, MCM2, BCL3,
CARMIL2, PHF13, SREBF2, RRP1B, GRK6, TMEM244, GTPBP1, STRN4, SEMA4G, IRF4, TUBB8P10, TICAM1, TMEM63B, IPO4, MYBBP1A, UBTF, GRAMD1A, FOXM1, AKAP1, HNRNPU, VASP, MYO1G, NOLC1, DUSP5, DAZAP1,
KLF16, DLST, SFPQ, RCC1, FNDC9, ATF4, RNF19B, GRK2, ELL, SLC38A8, NEMP1, GLYR1, STX11, ZNF777, SF3A2, NOP2, TFDP1, EP400, RCOR1, BCORL1, ZNF598, FURIN, PES1, PTPN1, ZP1,
SOCS1, KPNB1, BAX, AMBRA1, TNFRSF1B, XAB2, NUMB, MED25, CHD4, SMG5, RUNX3, YTHDF1, HNRNPAB, LCP1, ZNF865, F5, DUSP2, OGFR, EIF3B, WDR5, RASSF5, TUBBP5, KDM3B, CCDC97, CAPN15

Transcription factor: PLAGL2 (PLAG1 like zinc finger 2)
